Transcription factor: ZNF274 (zinc finger protein 274)
Species: Homo sapiens
Database: ChEA3 tissue library, cervix
Content: genes co-expressed with the factor in samples of this tissue

Co-expressed genes (300):
ZNF674, HTN1, RP11-455G16.1, ZNF250, NIBAN3, HERC2P8, POLN, LRCH3, SRP72P2, CPAMD8, TSLIG3C, SLC27A5, HERC2P5, CA5A, NWD1, MBD5, CATSPER2, C4orf36, PTPN7, CLN3, UBAP1L, AKAP5, ASPA, ZNF439, PEX26,
COL28A1, PLEKHM1P1, DZANK1, CCDC157, ASB3, TAF8, ZSWIM7, ZNF726, BCAS4, CELP, PADI4, ZNF101, ATP9B, ZFYVE26, L2HGDH, ORAI2, FBXL18, UGT1A1, NEDD4, HINFP, ZNF487, FAM221A, ZIM3, SEPTIN14, PDE6A,
LINC02210, COL9A1, RP11-1016B18.1, RP11-153M7.3, SNX29P2, COX18, POTEE, RP11-468E2.4, GSG1, OPA3, CFAP107, ZNF829, CNKSR3, ACSBG1, ZNF540, ZNF716, RAB36, RP11-648O15.1, PTGES3L, ILKAP, KCNG4, PRORY, CCDC150, ZNF432, RNF223,
ABHD1, CTB-134H23.3, KLRD1, CCDC125, SAR1B, CYSLTR1, RP11-74M13.4, PMCHL2, PPP1R13B, ZNF677, CCDC24, ADGB, SLC36A2, DHODH, ZNF264, ZNF554, OLA1P2, GPR4, GABRB3, PCDHA4, SHISA9, CCDC30, CCDC142, HELB, SNX18P12,
MDS2, XXBAC-BCX105G6.12, AC145141.1, LRRC37A5P, PDE1B, GP2, SSTR2, ZNF8, GABPB2, ZNF321P, RP11-58E21.1, MPV17L, IFT22, MTFMT, DYNC2LI1, TMEM116, P2RX2, CCL16, GNRHR2, AIRIM, GRAMD4P3, TLR7, TRUB2, PDE4C, KNG1,
CLN8, TRIM61, CYCSP35, TMEM80, GUSBP5, ING5, ZC3H12D, SUCLG2P4, LRTOMT, GOLGA2P9, ZNF519, NOS2P3, MYL10, CFAP54, RP11-820K3.3, TRPV1, SLC39A5, GDF5-AS1, ST3GAL2, ALG11, EXD1, AC068044.1, RASL10A, RP11-849H4.2, GNGT1,
RSPH3, FAM197Y2, RP11-417N10.5, LGALS14, ZNF70, OR7E21P, MYH4, AC126365.1, SNX18P14, CTD-2349B8.1, ZNF552, ZIC4, C2, MYH13, RAC1P4, KRTAP5-4, AC138517.6, C6orf141, CH17-125A10.1, MCHR2, CRCP, RBMXP2, SPTSSB, ATP12A, RP1-140J1.4,
GFRAL, UGT2A1, EPHA10, CCDC60, HNRNPABP1, KRT8P24, KRT18P51, RP11-262D11.2, POMT2, ASTN2, RP3-499B10.3, RP11-457M11.6, HAVCR1, TBXA2R, LRRTM4, CLCN3P1, DMGDH, HNRNPA1P43, NOTO, PARP15, QTRT2, NBEAP1, AP4M1, NOXO1, TYW5,
PPIAP13, AC004076.7, WDPCP, PPP1R14BP2, CTB-50L17.14, BHMT, RP11-805F19.4, SHANK2, RP11-542C16.2, CTD-2369P2.10, GTF2IRD2P1, RAMP3, ILDR1, DSCAM, ABCC13, CCDC144NL, KCNJ6, GLYATL2, IL17RE, ZNF99, LRRC43, DEPDC4, RGS11, SLFN12L, CHST12,
RP4-673D20.3, GSTT4, LRRC57, RP11-229P13.2, MAGEB10, ZNF20, CYB561A3, PPM1F, SKA2P1, C15orf40, AC098614.2, SULT2A1, KANK3, LAMB4, WFDC11, PRSS27, SUN3, RPL12P42, NSG1, TBC1D32, INSL3, NRL, ZRANB3, AMD1P4, TRAPPC2,
RPS11P6, PPM1D, VSIG1, AC092933.4, ARHGAP42P4, SLC19A3, AGXT, SLC30A8, ZNF114, NRROS, RDH13, GTPBP10, TEKT3, SLC52A1, CLCN2, ZBTB8B, RP11-597D13.7, CCDC28A-AS1, PRKAB1, ZNF670-ZNF695, PPM1K, TTLL10, AL354828.2, RPH3A, ZFP2,
IKZF3, GFRA1, NOTCH4, PCDHA9, RP11-302B13.1, CNTNAP2, LLNLF-173C4.1, TUBA5P, CYP2B6, TRIM69, SLC35E2A, KCNA7, CFAP299, FREM2, OTUD6A, ZNF440, AC136289.1, SCD5, RGPD5, RP5-1000K24.2, NUP42, CEP112, SPN, GREB1, GUSBP3
